UDP-D-xylose biosynthetic process
Arabidopsis thaliana, Gene Ontology annotations

The chemical reactions and pathways resulting in the formation of UDP-D-xylose, uridinediphosphoxylose, a substance composed of xylose in glycosidic linkage with uridine diphosphate.

Identifier: GO:0033320
Synonyms: UDP-D-xylose anabolism; UDP-D-xylose biosynthesis; UDP-D-xylose formation; UDP-D-xylose synthesis
Parent terms: is a nucleotide-sugar biosynthetic process; is a UDP-D-xylose metabolic process
Aspect: biological process
Evidence codes: IDA direct assay; IEA electronic annotation; IGI genetic interaction

Genes annotated directly (2):
- AXS2 (UDP-D-apiose/UDP-D-xylose synthase 2): involved in, IGI with AXS1 PMID:32662159; IEA
- AXS1 (UDP-D-apiose/UDP-D-xylose synthase 1): involved in, IDA PMID:12969423; IEA

Genes annotated directly: involved in, IEA (6):
AUD1, UXS1, UXS3, UXS4, UXS5, UXS6
